# Kdo2-lipid IVA acyltransferase activity

Organism: Pseudomonas aeruginosa PAO1
Source: Gene Ontology annotations
Aspect: molecular function
Evidence codes: IDA direct assay; IEA electronic annotation

Catalysis of the reaction: a fatty acyl-[ACP] + an alpha-Kdo-(2->4)-alpha-Kdo-(2->6)-lipid IVA = an alpha-Kdo-(2->4)-alpha-Kdo-(2->6)-(acyl)-lipid IVA + holo-[ACP].

Genes annotated directly (1):
- PA3242 (lipid A biosynthesis lauroyl acyltransferase): enables, IDA PMID:26223882; IEA

Identifier: GO:0008913
Parent terms: is a acyltransferase activity, transferring groups other than amino-acyl groups
